Phenotype: utilization of carbon source: decreased (N-acetylglucosamine)
Species: Candida albicans SC5314
Database: Candida Genome Database phenotype annotations
Parent terms: is a utilization of carbon source: decreased

Genes whose perturbation gives this phenotype (4):
- HXK1 (hexokinase 1): null, homozygous diploid, classical genetics PMID:32612591
- NGS1 (Ngs1p): null, homozygous diploid, classical genetics PMID:28348062
- RON1: null, homozygous diploid, classical genetics PMID:28348062
- TFP1 (H(+)-transporting V1 sector ATPase subunit A): null, homozygous diploid, classical genetics PMID:26255859
